# p53 pathway by glucose deprivation

Organism: Homo sapiens
Source: Harmonizome dataset PANTHER Pathways
Set type: pathway
Association: protein-pathway associations from curated pathways
Measurement: association by literature curation

Genes (21):
- RPS6KB2 (ribosomal protein S6 kinase B2)
- TP53 (tumor protein p53)
- TSC1 (TSC complex subunit 1)
- RHEB (Ras homolog, mTORC1 binding)
- TP63 (tumor protein p63)
- AKT3 (AKT serine/threonine kinase 3)
- PRKAB1 (protein kinase AMP-activated non-catalytic subunit beta 1)
- PPP2CB (protein phosphatase 2 catalytic subunit beta)
- IGBP1 (immunoglobulin binding protein 1)
- PRKAG1 (protein kinase AMP-activated non-catalytic subunit gamma 1)
- TP73 (tumor protein p73)
- TSC2 (TSC complex subunit 2)
- PRKAB2 (protein kinase AMP-activated non-catalytic subunit beta 2)
- STK11 (serine/threonine kinase 11)
- RPS6KB1 (ribosomal protein S6 kinase B1)
- PRKAA2 (protein kinase AMP-activated catalytic subunit alpha 2)
- EIF4EBP1 (eukaryotic translation initiation factor 4E binding protein 1)
- AKT2 (AKT serine/threonine kinase 2)
- PPP2CA (protein phosphatase 2 catalytic subunit alpha)
- PRKAA1 (protein kinase AMP-activated catalytic subunit alpha 1)
- AKT1 (AKT serine/threonine kinase 1)

Link: http://www.pantherdb.org/pathway/pathDetail.do?clsAccession=P04397
